Monoclonal gammopathy of undetermined significance
Homo sapiens, Enrichr library Rare Diseases AutoRIF Gene Lists

Set type: genes associated with a disease
Resource: https://amp.pharm.mssm.edu/geneshot/

Genes (110):
- KIT (KIT proto-oncogene, receptor tyrosine kinase)
- ANG (angiogenin)
- IL17C (interleukin 17C)
- THRA (thyroid hormone receptor alpha)
- NOTO (notochord homeobox)
- CIC (capicua transcriptional repressor)
- TNFSF11 (TNF superfamily member 11)
- CDKN1B (cyclin dependent kinase inhibitor 1B)
- CCL3 (C-C motif chemokine ligand 3)
- CD1A (CD1a molecule)
- NLRP3 (NLR family pyrin domain containing 3)
- EGR1 (early growth response 1)
- MAFB (MAF bZIP transcription factor B)
- LPL (lipoprotein lipase)
- MKI67 (marker of proliferation Ki-67)
- IL6 (interleukin 6)
- TP53 (tumor protein p53)
- VEGFA (vascular endothelial growth factor A)
- CD22 (CD22 molecule)
- FAS (Fas cell surface death receptor)
- MICA (MHC class I polypeptide-related sequence A)
- MAGEA3 (MAGE family member A3)
- BAX (BCL2 associated X, apoptosis regulator)
- CKS1B (CDC28 protein kinase regulatory subunit 1B)
- DKK1 (dickkopf Wnt signaling pathway inhibitor 1)
- FGFR3 (fibroblast growth factor receptor 3)
- CD27 (CD27 molecule)
- CXCR4 (C-X-C motif chemokine receptor 4)
- CAPS (calcyphosine)
- CDKN2A (cyclin dependent kinase inhibitor 2A)
- HP (haptoglobin)
- CRP (C-reactive protein)
- CAST (calpastatin)
- CCND3 (cyclin D3)
- MAF (MAF bZIP transcription factor)
- BCL2 (BCL2 apoptosis regulator)
- IL1RN (interleukin 1 receptor antagonist)
- CD86 (CD86 molecule)
- CD5 (CD5 molecule)
- MSC (musculin)
- BAD (BCL2 associated agonist of cell death)
- CCND1 (cyclin D1)
- TNFRSF11B (TNF receptor superfamily member 11b)
- CD4 (CD4 molecule)
- CD80 (CD80 molecule)
- TGFB1 (transforming growth factor beta 1)
- BCR (BCR activator of RhoGEF and GTPase)
- NES (nestin)
- CD19 (CD19 molecule)
- EPO (erythropoietin)
- APCS (amyloid P component, serum)
- CD34 (CD34 molecule)
- CD44 (CD44 molecule (IN blood group))
- MYD88 (MYD88 innate immune signal transduction adaptor)
- VWF (von Willebrand factor)
- CD40 (CD40 molecule)
- JAK2 (Janus kinase 2)
- TNFRSF11A (TNF receptor superfamily member 11a)
- NRAS (NRAS proto-oncogene, GTPase)
- RHO (rhodopsin)
- CD68 (CD68 molecule)
- APC (APC regulator of Wnt signaling pathway)
- FGF2 (fibroblast growth factor 2)
- REN (renin)
- BRAF (B-Raf proto-oncogene, serine/threonine kinase)
- CXCL12 (C-X-C motif chemokine ligand 12)
- ICAM1 (intercellular adhesion molecule 1)
- SERPING1 (serpin family G member 1)
- STOML2 (stomatin like 2)
- ITCH (itchy E3 ubiquitin protein ligase)
- MAGEC1 (MAGE family member C1)
- PCNA (proliferating cell nuclear antigen)
- EGFR (epidermal growth factor receptor)
- CD28 (CD28 molecule)
- CCND2 (cyclin D2)
- MAL (mal, T cell differentiation protein (MAL blood group))
- MAG (myelin associated glycoprotein)
- CXCR3 (C-X-C motif chemokine receptor 3)
- POLE (DNA polymerase epsilon, catalytic subunit)
- CD9 (CD9 molecule)
- CD55 (CD55 molecule (Cromer blood group))
- RB1 (RB transcriptional corepressor 1)
- MYC (MYC proto-oncogene, bHLH transcription factor)
- CD38 (CD38 molecule)
- C3 (complement C3)
- TNF (tumor necrosis factor)
- GEM (GTP binding protein overexpressed in skeletal muscle)
- CD24 (CD24 molecule)
- CCL4 (C-C motif chemokine ligand 4)
- IL18 (interleukin 18)
- IL10 (interleukin 10)
- FOXP3 (forkhead box P3)
- INA (internexin neuronal intermediate filament protein alpha)
- IL17A (interleukin 17A)
- MTM1 (myotubularin 1)
- CAPS2 (calcyphosine 2)
- EFS (embryonal Fyn-associated substrate)
- MVD (mevalonate diphosphate decarboxylase)
- KRAS (KRas proto-oncogene, GTPase)
- CD14 (CD14 molecule)
- CCR7 (C-C motif chemokine receptor 7)
- B2M (beta-2-microglobulin)
- NODAL (nodal growth differentiation factor)
- HGF (hepatocyte growth factor)
- SCT (secretin)
- PTS (6-pyruvoyltetrahydropterin synthase)
- SDC1 (syndecan 1)
- GPI (glucose-6-phosphate isomerase)
- MIP (major intrinsic protein of lens fiber)
- MARCO (macrophage receptor with collagenous structure)
